Pathway: Validated transcriptional targets of deltaNp63 isoforms
Species: Rattus norvegicus
Database: NCI-Nature Pathway Interaction Database, Enrichment Map gene sets
Note: members projected from human orthologs

Genes (40):
Ada, Adrm1, Atm, Axl, Bdkrb2, Brca2, Ccnb2, Cdkn2a, Col5a1, Dlx5, Dlx6, Gsk3b, Hbp1, Hells, Hes1, Igfbp3, Il1a, Itch, Itga3, Krt14, Mdm2, Mre11, Notch1, Nrg1, Perp,
Pou2f2, Ppp2r5a, Rab38, Rack1, Rrad, Runx1, Sec14l2, Sfn, Stxbp4, Tbxt, Tcf7l1, Top2a, Tp63, Vdr, Wwp1
